microRNA set: Astrocytic Glutamate-Glutamine Uptake And Metabolism
Species: Homo sapiens
Database: miEAA, miRPathDB Reactome mature

microRNAs (1):
- hsa-miR-185-5p
